Organism: Caenorhabditis elegans
Source: Alliance of Genome Resources disease annotations
Evidence codes: IEA electronic annotation

Associated genes (133):
- abt-2 (ABC transporter domain-containing protein): marker via orthology, IEA based on Abca1 (Rno)
- acox-1.1 (Acyl-coenzyme A oxidase acox-1.1): marker via orthology, IEA based on Acox1 (Rno)
- acox-1.2 (Acyl-coenzyme A oxidase acox-1.2): marker via orthology, IEA based on Acox1 (Rno)
- acox-1.3 (Acyl-coenzyme A oxidase acox-1.3): marker via orthology, IEA based on Acox1 (Rno)
- acox-1.4 (Acyl-coenzyme A oxidase acox-1.4): marker via orthology, IEA based on Acox1 (Rno)
- acox-1.5 (putative acyl-coenzyme A oxidase acox-1.5): marker via orthology, IEA based on Acox1 (Rno)
- acox-1.6 (Acyl-coenzyme A oxidase): marker via orthology, IEA based on Acox1 (Rno)
- acs-20 (long-chain-fatty-acid--CoA ligase): marker via orthology, IEA based on Slc27a4 (Rno)
- acs-22 (Very long-chain fatty acid transport protein;long-chain-fatty-acid--CoA ligase): marker via orthology, IEA based on Slc27a4 (Rno)
- adk-1 (Adenosine kinase): implicated via orthology, IEA based on Adk (Mmu)
- ahcy-1 (Adenosylhomocysteinase): implicated via orthology, IEA based on ahcy (Dre)
- akt-1 (Serine/threonine-protein kinase akt-1): marker via orthology, IEA based on Akt1 (Rno)
- akt-2 (Serine/threonine-protein kinase akt-2): marker via orthology, IEA based on Akt1 (Rno)
- atgl-1 (PNPLA domain-containing protein;Patatin-like phospholipase domain-containing protein atgl-1): implicated via orthology, IEA based on PNPLA3 (Hsa)
- C32F10.8 (alanine transaminase): marker via orthology, IEA based on GPT (Hsa)
- C53D5.5 (Gamma-glutamyltranspeptidase 1): marker via orthology, IEA based on GGT1 (Hsa)
- cpr-1 (Gut-specific cysteine proteinase): marker via orthology, IEA based on Ctsb (Rno)
- cpr-2 (Peptidase C1A papain C-terminal domain-containing protein): marker via orthology, IEA based on Ctsb (Rno)
- cpr-3 (Cathepsin B-like cysteine proteinase 3): marker via orthology, IEA based on Ctsb (Rno)
- cpr-4 (Cathepsin B-like cysteine proteinase 4): marker via orthology, IEA based on Ctsb (Rno)
- cpr-5 (Cathepsin B-like cysteine proteinase 5): marker via orthology, IEA based on Ctsb (Rno)
- cpr-6 (Cathepsin B-like cysteine proteinase 6): marker via orthology, IEA based on Ctsb (Rno)
- cpr-8 (Peptidase C1A papain C-terminal domain-containing protein): marker via orthology, IEA based on Ctsb (Rno)
- cpr-9 (Peptidase C1A papain C-terminal domain-containing protein): marker via orthology, IEA based on Ctsb (Rno)
- ctl-1 (Catalase-2): marker via orthology, IEA based on Cat (Rno)
- ctl-2 (Peroxisomal catalase 1): marker via orthology, IEA based on Cat (Rno)
- ctl-3 (Catalase): marker via orthology, IEA based on Cat (Rno)
- cyp-14A1 (CYtochrome P450 family): marker via orthology, IEA based on Cyp2e1 (Rno)
- cyp-14A2 (CYtochrome P450 family): marker via orthology, IEA based on Cyp2e1 (Rno)
- cyp-14A4 (CYtochrome P450 family): marker via orthology, IEA based on Cyp2e1 (Rno)
- cyp-14A5 (CYtochrome P450 family): marker via orthology, IEA based on Cyp2e1 (Rno)
- cyp-23A1 (CYtochrome P450 family): marker via orthology, IEA based on Cyp2e1 (Rno) | implicated via orthology, IEA based on CYP2E1 (Hsa)
- cyp-33A1 (CYtochrome P450 family): implicated via orthology, IEA based on CYP2E1 (Hsa) | marker via orthology, IEA based on Cyp2e1 (Rno)
- cyp-33B1 (CYtochrome P450 family): implicated via orthology, IEA based on CYP2E1 (Hsa) | marker via orthology, IEA based on Cyp2e1 (Rno)
- cyp-33C1 (CYtochrome P450 family): marker via orthology, IEA based on Cyp2e1 (Rno) | implicated via orthology, IEA based on CYP2E1 (Hsa)
- cyp-33C11 (CYtochrome P450 family): marker via orthology, IEA based on Cyp2e1 (Rno) | implicated via orthology, IEA based on CYP2E1 (Hsa)
- cyp-33C12 (CYtochrome P450 family): implicated via orthology, IEA based on CYP2E1 (Hsa) | marker via orthology, IEA based on Cyp2e1 (Rno)
- cyp-33C2 (CYtochrome P450 family): implicated via orthology, IEA based on CYP2E1 (Hsa) | marker via orthology, IEA based on Cyp2e1 (Rno)
- cyp-33C3 (CYtochrome P450 family): implicated via orthology, IEA based on CYP2E1 (Hsa) | marker via orthology, IEA based on Cyp2e1 (Rno)
- cyp-33C4 (CYtochrome P450 family): implicated via orthology, IEA based on CYP2E1 (Hsa) | marker via orthology, IEA based on Cyp2e1 (Rno)
- cyp-33C5 (CYtochrome P450 family): marker via orthology, IEA based on Cyp2e1 (Rno) | implicated via orthology, IEA based on CYP2E1 (Hsa)
- cyp-33C6 (CYtochrome P450 family): marker via orthology, IEA based on Cyp2e1 (Rno) | implicated via orthology, IEA based on CYP2E1 (Hsa)
- cyp-33C7 (CYtochrome P450 family): implicated via orthology, IEA based on CYP2E1 (Hsa) | marker via orthology, IEA based on Cyp2e1 (Rno)
- cyp-33C8 (CYtochrome P450 family): implicated via orthology, IEA based on CYP2E1 (Hsa) | marker via orthology, IEA based on Cyp2e1 (Rno)
- cyp-33C9 (CYtochrome P450 family): marker via orthology, IEA based on Cyp2e1 (Rno) | implicated via orthology, IEA based on CYP2E1 (Hsa)
- cyp-33D1 (CYtochrome P450 family): implicated via orthology, IEA based on CYP2E1 (Hsa)
- cyp-33D3 (CYtochrome P450 family): implicated via orthology, IEA based on CYP2E1 (Hsa)
- cyp-33E1 (CYtochrome P450 family): marker via orthology, IEA based on Cyp2e1 (Rno) | implicated via orthology, IEA based on CYP2E1 (Hsa)
- cyp-33E2 (CYtochrome P450 family): implicated via orthology, IEA based on CYP2E1 (Hsa) | marker via orthology, IEA based on Cyp2e1 (Rno)
- cyp-34A1 (CYtochrome P450 family): marker via orthology, IEA based on Cyp2e1 (Rno) | implicated via orthology, IEA based on CYP2E1 (Hsa)
- cyp-34A10 (CYtochrome P450 family): marker via orthology, IEA based on Cyp2e1 (Rno) | implicated via orthology, IEA based on CYP2E1 (Hsa)
- cyp-34A2 (CYtochrome P450 family): marker via orthology, IEA based on Cyp2e1 (Rno) | implicated via orthology, IEA based on CYP2E1 (Hsa)
- cyp-34A5 (CYtochrome P450 family): implicated via orthology, IEA based on CYP2E1 (Hsa) | marker via orthology, IEA based on Cyp2e1 (Rno)
- cyp-34A6 (CYtochrome P450 family): marker via orthology, IEA based on Cyp2e1 (Rno) | implicated via orthology, IEA based on CYP2E1 (Hsa)
- cyp-34A7 (CYtochrome P450 family): implicated via orthology, IEA based on CYP2E1 (Hsa) | marker via orthology, IEA based on Cyp2e1 (Rno)
- cyp-34A8 (CYtochrome P450 family): marker via orthology, IEA based on Cyp2e1 (Rno) | implicated via orthology, IEA based on CYP2E1 (Hsa)
- cyp-34A9 (CYtochrome P450 family): implicated via orthology, IEA based on CYP2E1 (Hsa) | marker via orthology, IEA based on Cyp2e1 (Rno)
- cyp-35A1 (CYtochrome P450 family): marker via orthology, IEA based on Cyp2e1 (Rno) | implicated via orthology, IEA based on CYP2E1 (Hsa)
- cyp-35A2 (CYtochrome P450 family): marker via orthology, IEA based on Cyp2e1 (Rno) | implicated via orthology, IEA based on CYP2E1 (Hsa)
- cyp-35A3 (CYtochrome P450 family): marker via orthology, IEA based on Cyp2e1 (Rno) | implicated via orthology, IEA based on CYP2E1 (Hsa)
- cyp-35A4 (CYtochrome P450 family): marker via orthology, IEA based on Cyp2e1 (Rno) | implicated via orthology, IEA based on CYP2E1 (Hsa)
- cyp-35A5 (CYtochrome P450 family): implicated via orthology, IEA based on CYP2E1 (Hsa) | marker via orthology, IEA based on Cyp2e1 (Rno)
- cyp-35B1 (CYtochrome P450 family): implicated via orthology, IEA based on CYP2E1 (Hsa) | marker via orthology, IEA based on Cyp2e1 (Rno)
- cyp-35B2 (CYtochrome P450 family): implicated via orthology, IEA based on CYP2E1 (Hsa) | marker via orthology, IEA based on Cyp2e1 (Rno)
- cyp-35B3 (CYtochrome P450 family): marker via orthology, IEA based on Cyp2e1 (Rno) | implicated via orthology, IEA based on CYP2E1 (Hsa)
- cyp-35C1 (CYtochrome P450 family): marker via orthology, IEA based on Cyp2e1 (Rno) | implicated via orthology, IEA based on CYP2E1 (Hsa)
- cyp-35D1 (putative cytochrome P450 cyp-35D1): marker via orthology, IEA based on Cyp2e1 (Rno) | implicated via orthology, IEA based on CYP2E1 (Hsa)
- cyp-36A1 (putative cytochrome P450 CYP36A1): marker via orthology, IEA based on Cyp2e1 (Rno) | implicated via orthology, IEA based on CYP2E1 (Hsa)
- dach-1 (CYtochrome P450 family): marker via orthology, IEA based on Cyp2e1 (Rno) | implicated via orthology, IEA based on CYP2E1 (Hsa)
- daf-12 (Nuclear hormone receptor HR3;Nuclear hormone receptor family member daf-12): implicated via orthology, IEA based on VDR (Hsa)
- daf-18 (Phosphatidylinositol 3,4,5-trisphosphate 3-phosphatase and dual-specificity protein phosphatase daf-18): implicated via orthology, IEA based on Pten (Mmu) | marker via orthology, IEA based on PTEN (Hsa), Pten (Rno)
- daf-2 (Insulin-like receptor subunit beta;Protein kinase domain-containing protein;receptor protein-tyrosine kinase): implicated via orthology, IEA based on Insr (Rno)
- daf-9 (3-ketosteroid oxygenase;Cytochrome P450): marker via orthology, IEA based on Cyp2e1 (Rno)
- dgtr-1 (Acyltransferase): implicated via orthology, IEA based on Dgat2 (Rno)
- dhrr-1 (G_PROTEIN_RECEP_F2_4 domain-containing protein): implicated via orthology, IEA based on Glp1r (Rno)
- dnj-29 (J domain-containing protein): implicated via orthology, IEA based on sec63 (Dre)
- dsc-4 (Microsomal triglyceride transfer protein homolog): marker via orthology, IEA based on MTTP (Hsa)
- eat-3 (Dynamin-like GTPase OPA1, mitochondrial): marker via orthology, IEA based on Opa1 (Rno)
- ech-1.1 (Trifunctional enzyme subunit alpha, mitochondrial): implicated via orthology, IEA based on HADHA (Hsa), Mtpα (Dme)
- ech-1.2 (Trifunctional enzyme subunit alpha, mitochondrial): implicated via orthology, IEA based on HADHA (Hsa), Mtpα (Dme)
- egl-15 (Myoblast growth factor receptor egl-15;receptor protein-tyrosine kinase): marker via orthology, IEA based on FGFR1 (Hsa)
- egl-21 (Carboxypeptidase E): marker via orthology, IEA based on CPE (Hsa)
- F32H5.1 (Peptidase C1A papain C-terminal domain-containing protein): marker via orthology, IEA based on Ctsb (Rno)
- F46A8.3 (Galectin): implicated via orthology, IEA based on Lgals3 (Mmu)
- F47E1.2 (Solute carrier organic anion transporter family member): marker via orthology, IEA based on Slco1a4 (Rno)
- F47E1.4 (Solute carrier organic anion transporter family member): marker via orthology, IEA based on Slco1a4 (Rno)
- F49F1.11 (Galectin): implicated via orthology, IEA based on Lgals3 (Mmu)
- fis-1 (FIS1-related protein fis-1): marker via orthology, IEA based on Fis1 (Rno)
- fis-2 (FIS1-related protein fis-2): marker via orthology, IEA based on Fis1 (Rno)
- fzo-1 (Transmembrane GTPase fzo-1): marker via orthology, IEA based on Mfn2 (Rno)
- gldi-2 (EGF-like domain-containing protein): implicated via orthology, IEA based on Ldlr (Mmu), Ldlr (Rno)
- gpx-3 (Glutathione peroxidase 3): marker via orthology, IEA based on Gpx1 (Rno)
- gpx-4 (Glutathione peroxidase): marker via orthology, IEA based on Gpx1 (Rno)
- gpx-5 (Glutathione peroxidase): marker via orthology, IEA based on Gpx1 (Rno)
- H14N18.4 (Gamma-glutamyltranspeptidase 1): marker via orthology, IEA based on GGT1 (Hsa)
- hadb-1 (putative 3-ketoacyl-CoA thiolase): implicated via orthology, IEA based on Mtpβ (Dme)
- hsp-3 (Heat shock 70 kDa protein C): marker via orthology, IEA based on Hspa5 (Rno)
- hsp-4 (Endoplasmic reticulum chaperone BiP homolog;Heat shock 70 kDa protein D): marker via orthology, IEA based on Hspa5 (Rno)
- hxk-1 (Phosphotransferase): implicated via orthology, IEA based on Gck (Rno)
- hxk-3 (Phosphotransferase): implicated via orthology, IEA based on Gck (Rno)
- hyl-1 (Ceramide synthase hyl-1;TLC domain-containing protein): implicated via orthology, IEA based on LAG1 (Sce)
- hyl-2 (Ceramide synthase hyl-2): implicated via orthology, IEA based on LAG1 (Sce)
- K07B1.4 (Acyltransferase): implicated via orthology, IEA based on Dgat2 (Rno)
- lagr-1 (putative ceramide synthase lagr-1): implicated via orthology, IEA based on LAG1 (Sce)
- lec-10 (Galectin): implicated via orthology, IEA based on Lgals3 (Mmu)
- lec-7 (putative galaptin lec-7): implicated via orthology, IEA based on Lgals3 (Mmu)
- lec-8 (putative galaptin lec-8): implicated via orthology, IEA based on Lgals3 (Mmu)
- lec-9 (Galectin): implicated via orthology, IEA based on Lgals3 (Mmu)
- mrp-1 (ABC-type glutathione-S-conjugate transporter): marker via orthology, IEA based on Abcc2 (Rno), Abcc3 (Rno)
- mrp-2 (ABC-type glutathione-S-conjugate transporter): marker via orthology, IEA based on Abcc2 (Rno), Abcc3 (Rno)
- mrp-7 (Multidrug resistance protein mrp-7): marker via orthology, IEA based on Abcc2 (Rno)
- mthf-1 (putative methylenetetrahydrofolate reductase (NADPH)): implicated via orthology, IEA based on MTHFR (Hsa)
- nhr-2 (Nuclear hormone receptor family member nhr-2): marker via orthology, IEA based on PPARA (Hsa)
- nhr-48 (Nuclear hormone receptor family member nhr-48;Nuclear receptor domain-containing protein): implicated via orthology, IEA based on VDR (Hsa)
- paqr-1 (Adiponectin receptor protein 1;Progestin and adipoQ receptor-like protein 1): marker via orthology, IEA based on Adipor2 (Rno)
- paqr-2 (Adiponectin receptor protein): marker via orthology, IEA based on Adipor2 (Rno)
- pisy-1 (CDP-diacylglycerol--inositol 3-phosphatidyltransferase): implicated via orthology, IEA based on cdipt (Dre)
- pod-2 (acetyl-CoA carboxylase;biotin carboxylase): implicated via orthology, IEA based on Acaca (Rno), Acacb (Rno)
- ser-1 (G-protein coupled receptors family 1 profile domain-containing protein): implicated via orthology, IEA based on HTR2A (Hsa), HTR2B (Hsa)
- sex-1 (Steroid hormone receptor family member cnr14): marker via orthology, IEA based on Pparg (Rno)
- shc-1 (SHC-transforming protein homolog 1): marker via orthology, IEA based on SHC1 (Hsa)
- sir-2.1 (NAD-dependent protein deacetylase sir-2.1): implicated via orthology, IEA based on Sirt1 (Mmu)
- suox-1 (Cytochrome b5 heme-binding domain-containing protein;sulfite oxidase): marker via orthology, IEA based on Suox (Rno)
- T03D8.6 (Gamma-glutamyltransferase;Gamma-glutamyltranspeptidase 1): marker via orthology, IEA based on GGT1 (Hsa)
- T28F3.5 (acetyl-CoA carboxylase): implicated via orthology, IEA based on Acaca (Rno), Acacb (Rno)
- tpa-1 (Protein kinase C-like 1): implicated via orthology, IEA based on PRKCD (Hsa)
- trpp-11 (Foie-gras_1 domain-containing protein;TRAPP II complex TRAPPC10 C-terminal domain-containing protein;Trafficking protein particle complex subunit 11 domain-containing protein): implicated via orthology, IEA based on trappc11 (Dre)
- trx-1 (Thioredoxin-1): marker via orthology, IEA based on Txn1 (Rno)
- trx-4 (Thioredoxin): marker via orthology, IEA based on Txn1 (Rno)
- W07B8.4 (Peptidase C1A papain C-terminal domain-containing protein): marker via orthology, IEA based on Ctsb (Rno)
- Y32F6B.1 (Solute carrier organic anion transporter family member): marker via orthology, IEA based on Slco1a4 (Rno)
- Y53G8B.2 (Acyltransferase): implicated via orthology, IEA based on Dgat2 (Rno)
- Y7A9A.1 (Gamma-glutamyltranspeptidase 1): marker via orthology, IEA based on GGT1 (Hsa)

Further genes annotated to more specific terms (132):
- abch-1 (ABC transporter domain-containing protein)
- abcx-1 (ABC transporter family G domain-containing protein)
- acdh-10 (putative medium-chain specific acyl-CoA dehydrogenase 10, mitochondrial)
- acdh-12 (Very long-chain specific acyl-CoA dehydrogenase, mitochondrial)
- acdh-7 (Medium-chain specific acyl-CoA dehydrogenase, mitochondrial)
- acdh-8 (medium-chain acyl-CoA dehydrogenase)
- acl-6 (Phospholipid/glycerol acyltransferase domain-containing protein;putative glycerol-3-phosphate acyltransferase, mitochondrial)
- aco-1 (Cytoplasmic aconitate hydratase)
- act-1 (Actin-1)
- act-2 (Actin-2)
- act-4 (Actin;Actin-4)
- alh-1 (Aldehyde dehydrogenase domain-containing protein;aldehyde dehydrogenase (NAD(+)))
- alh-2 (Aldehyde dehydrogenase domain-containing protein)
- alh-3 (10-formyltetrahydrofolate dehydrogenase)
- arr-1 (Beta-arrestin arr-1)
- arrd-24 (Arrestin C-terminal-like domain-containing protein)
- arrd-6 (Arrestin C-terminal-like domain-containing protein)
- arrd-7 (Arrestin C-terminal-like domain-containing protein)
- arrd-8 (Arrestin C-terminal-like domain-containing protein)
- asp-15 (Peptidase A1 domain-containing protein)
- asp-17 (Aspartic protease 17)
- asp-4 (Aspartic protease 4)
- asp-7 (Peptidase A1 domain-containing protein)
- atg-5 (Autophagy-related protein 5)
- atg-7 (Ubiquitin-like modifier-activating enzyme ATG7)
- atp-1 (ATP synthase subunit alpha, mitochondrial)
- bec-1 (Beclin homolog)
- C02G6.2 (Insulin-degrading enzyme)
- C05C9.1 (BPI2 domain-containing protein)
- C06E8.5 (Lipid-binding serum glycoprotein C-terminal domain-containing protein)
- C08A9.3 (SID1 transmembrane family member 1)
- C28F5.4 (pseudo)
- cah-6 (Carbonic anhydrase)
- cht-1 (putative endochitinase)
- chup-1 (Cholesterol uptake protein 1)
- cpt-1 (carnitine O-palmitoyltransferase)
- cri-2 (Putative metalloproteinase inhibitor tag-225)
- cyp-44A1 (putative cytochrome P450 CYP44)
- daf-16 (Forkhead box protein O)
- dct-1 (NIP3 homolog)
- dgat-2 (Acyltransferase)
- exc-14 (RING-type domain-containing protein)
- F01G10.10 (BPI2 domain-containing protein)
- F23F12.13 (Major facilitator superfamily (MFS) profile domain-containing protein)
- F23F12.3 (SLC22 family MFS transporter)
- F32H2.6 (Beta-ketoacyl synthase-like N-terminal domain-containing protein)
- F44E7.4 (Insulin-degrading enzyme)
- F59F5.3 (Protein kinase domain-containing protein)
- fasn-1 (Fatty acid synthase)
- fat-5 (Delta(9)-fatty-acid desaturase fat-5)
- fat-6 (Delta(9)-fatty-acid desaturase fat-6)
- fat-7 (Delta(9)-fatty-acid desaturase fat-7)
- fce-1 (CAAX prenyl protease 1 homolog)
- fkb-6 (peptidylprolyl isomerase)
- gop-3 (SAM50-like protein gop-3)
- gspd-1 (Glucose-6-phosphate 1-dehydrogenase)
- gsr-1 (Glutathione reductase, mitochondrial)
- gstk-1 (Glutathione S-transferase kappa 1)
- gstk-2 (Glutathione s-transferase kappa 2)
- hmgr-1 (3-hydroxy-3-methylglutaryl coenzyme A reductase)
- hrdl-1 (E3 ubiquitin-protein ligase hrd-like protein 1)
- jnk-1 (Stress-activated protein kinase jnk-1)
- klf-1 (Kruppel-like factor 1)
- lgg-3 (Ubiquitin-like protein atg-12)
- mec-6 (Mechanosensory abnormality protein 6)
- mes-2 (Histone-lysine N-methyltransferase mes-2)
- mlcd-1 (Malonyl-CoA decarboxylase, mitochondrial)
- mml-1 (BHLH domain-containing protein;Protein WBSCR14 homolog)
- mua-6 (Intermediate filament protein ifa-2)
- nhr-114 (Nuclear hormone receptor 114)
- nhr-159 (NR LBD domain-containing protein;Nuclear Hormone Receptor family)
- nhr-166 (Nuclear Hormone Receptor family)
- nhr-188 (Nuclear Hormone Receptor family)
- nhr-189 (Nuclear Hormone Receptor family)
- nhr-221 (Nuclear Hormone Receptor family)
- nhr-253 (Nuclear Hormone Receptor family)
- nhr-274 (NR LBD domain-containing protein)
- oct-1 (Organic cation transporter 1)
- oct-2 (Major facilitator superfamily (MFS) profile domain-containing protein)
- octr-1 (G-protein coupled receptors family 1 profile domain-containing protein)
- paf-1 (1-alkyl-2-acetylglycerophosphocholine esterase)
- paf-2 (Platelet-activating factor acetylhydrolase homolog 2)
- pck-1 (Phosphoenolpyruvate carboxykinase)
- pck-2 (Phosphoenolpyruvate carboxykinase)
- pdr-1 (E3 ubiquitin-protein ligase parkin;RBR-type E3 ubiquitin transferase;Ubiquitin-like domain-containing protein)
- pgp-1 (Multidrug resistance protein pgp-1)
- pgp-12 (P-GlycoProtein related)
- pgp-14 (P-glycoprotein 14)
- pgp-2 (ABC-type xenobiotic transporter)
- pgp-3 (Multidrug resistance protein pgp-3)
- pgp-4 (P-GlycoProtein related)
- pgp-5 (P-GlycoProtein related)
- pgp-6 (P-GlycoProtein related)
- pgp-7 (P-GlycoProtein related)
- pgp-8 (P-GlycoProtein related)
- pgp-9 (P-GlycoProtein related)
- phyh-1 (phytanoyl-CoA dioxygenase)
- pink-1 (Serine/threonine-protein kinase pink-1, mitochondrial)
- poml-2 (Arylesterase)
- poml-3 (SMP-30/Gluconolactonase/LRE-like region domain-containing protein)
- poml-4 (Arylesterase)
- pyk-1 (Pyruvate kinase)
- rpn-8 (26S proteasome non-ATPase regulatory subunit 7)
- sbp-1 (Processed sterol regulatory element binding protein sbp-1)
- scav-1 (SCAVenger receptor (CD36 family) related)
- scav-3 (Sensory neuron membrane protein 2)
- sir-2.2 (NAD-dependent protein deacylase sir-2.2)
- sir-2.3 (NAD-dependent protein deacylase sir-2.3)
- sir-2.4 (NAD-dependent protein deacetylase sir-2.4)
- skn-1 (BZIP domain-containing protein;Protein skinhead-1)
- sknr-1 (BZIP domain-containing protein)
- sma-4 (Dwarfin sma-4;MH2 domain-containing protein)
- sod-1 (Superoxide dismutase)
- sod-2 (Superoxide dismutase)
- sod-3 (Superoxide dismutase)
- sod-5 (Superoxide dismutase)
- sphk-1 (Sphingosine kinase 1)
- srp-2 (Serpin domain-containing protein)
- srp-8 (Serpin domain-containing protein)
- sta-1 (Signal transducer and activator of transcription 1)
- T19C3.5 (LBP/BPI/CETP family protein)
- T22F7.1 (Major facilitator superfamily (MFS) profile domain-containing protein)
- tol-1 (TIR domain-containing protein)
- ubc-1 (Ubiquitin-conjugating enzyme E2 1)
- ubr-1 (E3 ubiquitin-protein ligase ubr-1)
- unc-51 (Serine/threonine-protein kinase unc-51)
- vem-1 (Protein vem-1)
- W03F9.4 (Choline/carnitine acyltransferase domain-containing protein)
- xbp-1 (X-box-binding protein 1)
- Y70C5C.1 (Insulin-degrading enzyme)
- ZK550.6 (putative phytanoyl-CoA dioxygenase)
- zoo-1 (Tight junction protein ZO-1)

Disease: steatotic liver disease
A lipid storage disease characterized by the accumulation of large vacuoles of triglyceride fat in at least 5% of hepatocytes.
Identifier: DOID:9452
Synonyms: fatty change of liver; fatty liver; fatty liver disease; hepatic lipidosis; hepatic steatosis; hepatosteatosis
Parent terms: is a liver disease; is a lipid storage disease
Child terms with annotated genes: metabolic dysfunction and alcohol associated liver disease (44); metabolic dysfunction-associated steatotic liver disease (190); Reye syndrome (4)
